Psoriatic Arthritis
Homo sapiens, Enrichr library GeDiPNet 2023

Set type: genes associated with a disease
Resource: http://gedipnet.bicnirrh.res.in/

Genes (49):
- PSORS1C3 (psoriasis susceptibility 1 candidate 3)
- HLA-B (major histocompatibility complex, class I, B)
- CYP21A2 (cytochrome P450 family 21 subfamily A member 2)
- MICA (MHC class I polypeptide-related sequence A)
- RPL15P4 (ribosomal protein L15 pseudogene 4)
- NOD2 (nucleotide binding oligomerization domain containing 2)
- HLA-A (major histocompatibility complex, class I, A)
- HLA-C (major histocompatibility complex, class I, C)
- MICC (MHC class I polypeptide-related sequence C (pseudogene))
- DDR1 (discoidin domain receptor tyrosine kinase 1)
- SLC60A2 (solute carrier family 60 member 2)
- SKIC2 (SKI2 subunit of superkiller complex)
- TNXB (tenascin XB)
- BMP4 (bone morphogenetic protein 4)
- RUNX2 (RUNX family transcription factor 2)
- SLC16A10 (solute carrier family 16 member 10)
- CTNNA3 (catenin alpha 3)
- POU5F1 (POU class 5 homeobox 1)
- PPP1R10 (protein phosphatase 1 regulatory subunit 10)
- IL12B (interleukin 12B)
- TNF (tumor necrosis factor)
- TSBP1-AS1 (TSBP1 and BTNL2 antisense RNA 1)
- HLA-F (major histocompatibility complex, class I, F)
- LTA (lymphotoxin alpha)
- GABBR1 (gamma-aminobutyric acid type B receptor subunit 1)
- TRAF3IP2 (TRAF3 interacting protein 2)
- NONOP2 (non-POU domain containing, octamer-binding pseudogene 2)
- HCG18 (HLA complex group 18)
- MEFV (MEFV innate immunity regulator, pyrin)
- NOS2 (nitric oxide synthase 2)
- CD68 (CD68 molecule)
- REL-DT (REL divergent transcript)
- LINC02571 (long independently transcribed non-coding RNA 2571)
- IL23R (interleukin 23 receptor)
- HCG17 (HLA complex group 17)
- BAG6 (BAG cochaperone 6)
- INSL6 (insulin like 6)
- HLA-DMA (major histocompatibility complex, class II, DM alpha)
- NR4A2 (nuclear receptor subfamily 4 group A member 2)
- TRAF3IP2-AS1 (TRAF3IP2 antisense RNA 1)
- TNIP1 (TNFAIP3 interacting protein 1)
- HLA-F-AS1 (HLA-F antisense RNA 1)
- MRPS18B (mitochondrial ribosomal protein S18B)
- C1orf141 (chromosome 1 open reading frame 141)
- FBXL19 (F-box and leucine rich repeat protein 19)
- MICD (MHC class I polypeptide-related sequence D (pseudogene))
- REV3L (REV3 like, DNA directed polymerase zeta catalytic subunit)
- CXCL8 (C-X-C motif chemokine ligand 8)
- MUC22 (mucin 22)
